hsa-miR-3180-3p
Homo sapiens, DIANA-TarBase v9

Targets supported by HITS-CLIP (4):
FBL, SRRM2, DNMBP, CNOT1
